Organism: Homo sapiens
Source: miEAA, GO Annotations indirect mature

microRNAs (1):
- hsa-miR-561-3p

microRNA set: DNA hairpin binding (GO:0032448)
